Organism: Mus musculus
Source: Gene Ontology annotations
Aspect: biological process
Evidence codes: IEA electronic annotation; ISO sequence orthology

Genes annotated directly (1):
- Cyp1a2 (cytochrome P450, family 1, subfamily a, polypeptide 2): involved in, IEA; ISO

Further genes annotated to more specific terms (12):
Ces2a Ces2b Ces2c Ces2e Ces2f Ces2g Ces2h Cyp3a11 Cyp3a16 Cyp3a41a Cyp3a44 Nnmt

GO term: alkaloid metabolic process
The chemical reactions and pathways involving alkaloids, nitrogen containing natural products which are not otherwise classified as peptides, nonprotein amino acids, amines, cyanogenic glycosides, glucosinolates, cofactors, phytohormones or primary metabolites (such as purine or pyrimidine bases).
Identifier: GO:0009820
Synonyms: alkaloid metabolism
Parent terms: is a metabolic process
Child terms with annotated genes: nicotinamide metabolic process (1); alkaloid catabolic process (11); isoquinoline alkaloid metabolic process (7)
